telencephalic part of interventricular foramen
Mus musculus, Alliance of Genome Resources curated wild-type expression

Identifier: EMAPA:16915
Parent terms: part of telencephalic vesicle; part of lateral ventricle; part of interventricular foramen
Aspect: anatomical structure

Genes expressed here (3):
- Cenpw (centromere protein W): (TS23, RNA in situ) PMID:21267068
- Mmp17 (matrix metallopeptidase 17): (TS23, RNA in situ) PMID:21267068
- Plagl1 (pleiomorphic adenoma gene-like 1): (TS26, RNA in situ) PMID:11578877
